TACSTD2
Homo sapiens, Harmonizome dataset Pathway Commons Protein-Protein Interactions

tumor-associated calcium signal transducer 2. This intronless gene encodes a carcinoma-associated antigen. This antigen is a cell surface receptor that transduces calcium signals. Mutations of this gene have been associated with gelatinous drop-like corneal dystrophy.[provided by RefSeq, Dec 2009] (NCBI Entrez Gene Database, 4070)

Link: http://www.ncbi.nlm.nih.gov/gene/4070
Set type: interacting protein
Association: protein-protein associations from low-throughput or high-throughput protein-protein interaction data
Measurement: association by data aggregation

Genes (207):
FUBP1, ARF4, CCT5, CD63, CALM1, BANF1, TAGLN2, HBA2, KRT8, CTTN, LAMTOR1, ATP6V1C1, DNAJC5, SLC35F6, YWHAG, HNRNPH1, CALR, TMED10, ANXA5, ATP5F1B, GNB1, GLS, RAB22A, ATF2, ATP6V1B1,
STX8, COLGALT1, ALDOA, RAB35, RALB, CFL1, SQOR, PLBD1, EEF2, RAB11A, ERO1A, RAB2A, RTN4, TM9SF1, ATP6V1A, APMAP, CHMP1A, CHMP4B, SLC25A12, SLC3A2, SCARB2, HSPB1, LAMP2, BASP1, P4HB,
LAMP1, GRPEL1, DDOST, GLUD2, SERPINH1, HSPE1, HSP90AB1, MYDGF, DES, SLC25A13, TJP1, PGK1, ATP6V1H, VAPA, ATP6V1D, AHNAK, HSPD1, CYCS, ATP1A1, VDAC2, HADHA, ACADVL, PRDX3, CHMP5, ATP6V1G1,
HSP90AA1, TUBB, GSTP1, KRT18, BCAP31, PTPN1, CTNNB1, PHB1, CHMP1B, CLDN7, KRT7, HK1, CHMP2B, SFXN1, IST1, MYO3B, HADHB, RRAS, MDH2, YWHAZ, EEF1D, ATP6V1B2, CLDN4, PDIA3, GGH,
UQCRC1, PCBP1, CLDN1, ATP2A2, CYC1, LDHA, GBA1, VAMP8, PRDX5, PSMD2, CHMP3, ANXA1, PKP4, RAB7A, FLOT1, S100A2, PPIB, ENO1, TMOD3, PHB2, RPN1, ACTN1, VAMP7, PCNA, GAPDH,
NCSTN, TCP1, IMMT, ERP29, TMEM192, ATP2A3, CLIC1, LDHB, TIMM9, TMX1, UQCRC2, TXNDC5, PPIF, FH, GNB2, MYO1B, TPM1, EIF5A, CAP1, VIM, ATP6V0A1, CCT3, CD9, PFN1, MITD1,
S100A11, AHSG, AHCY, VDAC3, HSP90B1, STIP1, STOM, RHOC, GANAB, TFRC, S100A10, ANXA3, PKM, ITGB4, RAB2B, NME2P1, NACA, CTNND1, CCT4, TPM3, SERPINA3, PPIA, ITGB1, YWHAB, ITGA2,
MYOF, SHMT2, PRKCA, ATP6V1E1, HSPH1, CD44, ATP5PO, TPM4, DLD, FSCN1, PDIA4, MYL6, DDX39B, MYO1D, CANX, VDAC1, MARCKS, RAB14, OAT, SLC2A1, PGAM1, CTSD, CCT2, DNAJC13, SFN,
BSG, VTI1B, CALU, CS, FTH1, ARF1, TPI1
